SOS2
Homo sapiens, miEAA, miRTarBase mature

microRNAs (19):
- hsa-miR-1-3p
- hsa-miR-124-3p
- hsa-miR-148a-3p
- hsa-miR-148b-3p
- hsa-miR-152-3p
- hsa-miR-188-5p
- hsa-miR-204-5p
- hsa-miR-211-5p
- hsa-miR-30a-3p
- hsa-miR-30d-3p
- hsa-miR-30e-3p
- hsa-miR-335-5p
- hsa-miR-4276
- hsa-miR-4719
- hsa-miR-513b-5p
- hsa-miR-548e-5p
- hsa-miR-6832-3p
- hsa-miR-6835-3p
- hsa-miR-6866-3p
